KCTD9 (Homo sapiens): relations recorded in curated interaction databases

KCTD9 interacts with AARS1 (BioGRID) [PMID 36055981]; ACLY (BioGRID) [PMID 36055981]; ACTBL2 (BioGRID) [PMID 33961781]; ACTMAP (IntAct/BioGRID) [PMID 32296183]; ACTN4 (BioGRID) [PMID 36055981]; ADAMTSL4 (IntAct/BioGRID) [PMID 32296183]; ALDOA (BioGRID) [PMID 36055981]; ANKS1A (BioGRID) [PMID 32296183]; ANXA6 (BioGRID) [PMID 36055981]; AQP1 (IntAct/BioGRID) [PMID 25416956]; ARID5A (IntAct/BioGRID) [PMID 32296183]; ARIH1 (IntAct/BioGRID) [PMID 27565346, 28514442, 33961781]; ATP1A1 (BioGRID) [PMID 36055981]; ATP5F1A (BioGRID) [PMID 36055981]; ATP5F1B (BioGRID) [PMID 36055981]; ATXN7L1 (BioGRID) [PMID 33961781]; BANP (IntAct/BioGRID) [PMID 32296183]; BLZF1 (IntAct/BioGRID) [PMID 32296183]; BRD4 (BioGRID) [PMID 32416067]; CAD (BioGRID) [PMID 36055981]; CARD9 (IntAct/BioGRID) [PMID 25416956]; CBX8 (IntAct/BioGRID) [PMID 25416956, 32296183]; CCDC33 (BioGRID) [PMID 25416956]; CCT2 (BioGRID) [PMID 36055981]; CCT3 (BioGRID) [PMID 36055981].
KCTD9 interacts with CCT4 (BioGRID) [PMID 36055981]; CCT7 (BioGRID) [PMID 36055981]; CCT8 (BioGRID) [PMID 36055981]; CDC37 (IntAct/BioGRID) [PMID 32296183]; CDPF1 (IntAct/BioGRID) [PMID 32296183]; CFP (IntAct/BioGRID) [PMID 32296183]; CKB (BioGRID) [PMID 36055981]; CLTC (BioGRID) [PMID 36055981]; COPS6 (BioGRID) [PMID 33961781]; CRADD (IntAct/BioGRID) [PMID 25416956]; CSE1L (BioGRID) [PMID 36055981]; CUL3 (IntAct/BioGRID) [PMID 21145461, 25416956, 26334369, 28514442, 32296183, 33130828 and 3 more]; DARS1 (BioGRID) [PMID 36055981]; DDIT4L (IntAct/BioGRID) [PMID 32296183]; DDX21 (BioGRID) [PMID 36055981]; DDX5 (BioGRID) [PMID 36055981]; DEUP1 (IntAct/BioGRID) [PMID 32296183]; DHX9 (BioGRID) [PMID 36055981]; DYNC1H1 (BioGRID) [PMID 36055981]; EEF1A2 (BioGRID) [PMID 36055981]; EEF2 (BioGRID) [PMID 36055981]; EGFR (IntAct) [PMID 20029029, 31980649]; EGLN3 (BioGRID) [PMID 26972000]; EHHADH (IntAct/BioGRID) [PMID 25416956, 31515488]; ELAVL1 (BioGRID) [PMID 19322201].
KCTD9 interacts with ENO1 (BioGRID) [PMID 36055981]; EPM2AIP1 (IntAct/BioGRID) [PMID 32296183]; EPRS1 (BioGRID) [PMID 36055981]; FAM124B (IntAct/BioGRID) [PMID 25416956]; FAM133A (BioGRID) [PMID 33961781]; FASN (BioGRID) [PMID 36055981]; FBLN1 (BioGRID) [PMID 26186194]; FKBP4 (BioGRID) [PMID 36055981]; FLNA (BioGRID) [PMID 36055981]; FLNB (BioGRID) [PMID 36055981]; GAPDH (BioGRID) [PMID 36055981]; GART (BioGRID) [PMID 36055981]; GCN1 (BioGRID) [PMID 36055981]; GEM (IntAct/BioGRID) [PMID 25416956, 32296183]; GOLGA6A (IntAct/BioGRID) [PMID 32296183, 33961781]; GOLGA6L9 (IntAct/BioGRID) [PMID 32296183]; GORASP2 (IntAct/BioGRID) [PMID 25416956, 29892012, 32296183]; GPANK1 (IntAct/BioGRID) [PMID 32296183]; HNRNPA1 (BioGRID) [PMID 36055981]; HNRNPA2B1 (BioGRID) [PMID 36055981]; HNRNPH1 (BioGRID) [PMID 26760575, 36055981]; HNRNPK (BioGRID) [PMID 36055981]; HNRNPM (BioGRID) [PMID 36055981]; HNRNPU (BioGRID) [PMID 36055981]; HOXA1 (IntAct/BioGRID) [PMID 32296183].
KCTD9 interacts with HOXB6 (BioGRID) [PMID 33961781]; HOXB8 (BioGRID) [PMID 33961781]; HOXC8 (IntAct/BioGRID) [PMID 32296183]; HSP90AA1 (BioGRID) [PMID 36055981]; HSP90AB1 (BioGRID) [PMID 36055981]; HSPA1A (BioGRID) [PMID 36055981]; HSPA1B (BioGRID) [PMID 36055981]; HSPA4 (BioGRID) [PMID 36055981]; HSPA5 (BioGRID) [PMID 36055981]; HSPA6 (BioGRID) [PMID 36055981]; HSPA7 (BioGRID) [PMID 36055981]; HSPA8 (BioGRID) [PMID 36055981]; HSPD1 (BioGRID) [PMID 36055981]; HSPH1 (BioGRID) [PMID 36055981]; IGFN1 (IntAct/BioGRID) [PMID 32296183]; IL16 (IntAct/BioGRID) [PMID 32296183]; IL32 (BIND) [PMID 15604093]; ILF2 (BioGRID) [PMID 36055981]; INCA1 (IntAct/BioGRID) [PMID 32296183]; IPO4 (BioGRID) [PMID 36055981]; IPO5 (BioGRID) [PMID 36055981]; KHSRP (BioGRID) [PMID 36055981]; KIF9 (IntAct/BioGRID) [PMID 32296183]; KLHL26 (IntAct/BioGRID) [PMID 32296183]; KPNB1 (BioGRID) [PMID 36055981].
KCTD9 interacts with KRT1 (BioGRID) [PMID 36055981]; KRT10 (BioGRID) [PMID 36055981]; KRT2 (BioGRID) [PMID 36055981]; KRT31 (IntAct/BioGRID) [PMID 32296183]; KRT34 (IntAct/BioGRID) [PMID 32296183]; KRT35 (IntAct/BioGRID) [PMID 32296183]; KRT40 (IntAct/BioGRID) [PMID 25416956]; KRT9 (BioGRID) [PMID 36055981]; KRTAP13-2 (IntAct/BioGRID) [PMID 32296183]; KRTAP13-3 (IntAct/BioGRID) [PMID 32296183]; LARS1 (BioGRID) [PMID 36055981]; LDHA (BioGRID) [PMID 36055981]; LDHB (BioGRID) [PMID 36055981]; LMBR1L (BioGRID) [PMID 31073040]; LMNB1 (BioGRID) [PMID 36055981]; LNX1 (IntAct/BioGRID) [PMID 32296183]; LONRF1 (IntAct/BioGRID) [PMID 25416956, 32296183]; LRPPRC (BioGRID) [PMID 36055981]; MAD2L2 (IntAct/BioGRID) [PMID 25416956]; MATR3 (BioGRID) [PMID 36055981]; MBD3L1 (IntAct/BioGRID) [PMID 32296183]; MDH2 (BioGRID) [PMID 36055981]; MEOX2 (BioGRID) [PMID 32296183]; MIIP (IntAct/BioGRID) [PMID 32296183]; MTHFD1 (BioGRID) [PMID 36055981].
KCTD9 interacts with MVP (BioGRID) [PMID 24722188]; NADK2 (BioGRID) [PMID 35831314]; NCL (BioGRID) [PMID 36055981]; NDUFAB1 (IntAct/BioGRID) [PMID 32296183]; NIF3L1 (IntAct/BioGRID) [PMID 32296183]; NOL9 (IntAct/BioGRID) [PMID 28514442, 33961781]; NRP1 (IntAct/BioGRID) [PMID 28514442, 33961781]; NTAQ1 (IntAct/BioGRID) [PMID 30886144, 32296183]; NUP35 (IntAct/BioGRID) [PMID 25416956, 26186194, 28514442, 32296183, 33961781]; P4HB (BioGRID) [PMID 36055981]; PDZD4 (IntAct/BioGRID) [PMID 32296183]; PFDN5 (IntAct/BioGRID) [PMID 32296183]; PGAM1 (BioGRID) [PMID 36055981]; PICK1 (IntAct/BioGRID) [PMID 32296183]; PKM (BioGRID) [PMID 36055981]; PLEKHA6 (BioGRID) [PMID 33961781]; PLOD3 (IntAct/BioGRID) [PMID 32296183]; PNKD (IntAct/BioGRID) [PMID 25416956]; POF1B (IntAct/BioGRID) [PMID 32296183]; PPARD (BIND) [PMID 15604093]; PPP1CA (BioGRID) [PMID 29669786]; PPP1R16B (IntAct/BioGRID) [PMID 25416956]; PPP1R18 (IntAct/BioGRID) [PMID 25416956]; PRDM6 (IntAct/BioGRID) [PMID 32296183]; PRKAA2 (IntAct/BioGRID) [PMID 32296183].
KCTD9 interacts with PRKCD (BioGRID) [PMID 35831314]; PRKDC (BioGRID) [PMID 36055981]; PRKN (BioGRID) [PMID 35256949]; PRPF8 (BioGRID) [PMID 36055981]; PSMA1 (IntAct/BioGRID) [PMID 25416956, 32296183]; PSMB2 (IntAct/BioGRID) [PMID 25416956]; PTBP1 (BioGRID) [PMID 36055981]; PXDNL (BioGRID) [PMID 33961781]; PYGL (BioGRID) [PMID 36055981]; RBPMS (IntAct/BioGRID) [PMID 25416956]; RCCD1 (IntAct/BioGRID) [PMID 28514442, 33961781]; RFX6 (IntAct/BioGRID) [PMID 32296183]; RUSC1 (IntAct/BioGRID) [PMID 32296183]; SAXO4 (IntAct/BioGRID) [PMID 32296183]; SDCBP (IntAct/BioGRID) [PMID 25416956, 32296183]; SF3B3 (BioGRID) [PMID 36055981]; SKP1 (IntAct/BioGRID) [PMID 25416956]; SLAIN1 (IntAct/BioGRID) [PMID 32296183]; SLC30A9 (BioGRID) [PMID 36055981]; SMARCB1 (IntAct/BioGRID) [PMID 27229929]; SMUG1 (IntAct/BioGRID) [PMID 32296183]; SNRNP200 (BioGRID) [PMID 36055981]; SPATS1 (IntAct/BioGRID) [PMID 32296183]; SPG11 (IntAct); SPG21 (IntAct/BioGRID) [PMID 32296183].
KCTD9 interacts with SPMIP4 (IntAct/BioGRID) [PMID 32296183]; SPMIP6 (IntAct/BioGRID) [PMID 32296183]; SPMIP9 (IntAct/BioGRID) [PMID 32296183]; SPTBN1 (BioGRID) [PMID 36055981]; STX11 (IntAct/BioGRID) [PMID 25416956]; SUPV3L1 (BioGRID) [PMID 35831314]; SYNCRIP (BioGRID) [PMID 36055981]; SYT6 (IntAct/BioGRID) [PMID 25416956, 32296183]; TASOR2 (IntAct/BioGRID) [PMID 25416956, 32296183]; TCP1 (BioGRID) [PMID 36055981]; TEPSIN (IntAct/BioGRID) [PMID 32296183]; TKT (BioGRID) [PMID 36055981]; TLN1 (BioGRID) [PMID 36055981]; TNS2 (IntAct/BioGRID) [PMID 32296183]; TRAP1 (BioGRID) [PMID 36055981]; TRIM27 (IntAct/BioGRID) [PMID 25416956, 32296183]; TRIM32 (IntAct/BioGRID) [PMID 25416956, 32296183]; TRIM42 (IntAct/BioGRID) [PMID 25416956, 32296183]; TRIP6 (IntAct/BioGRID) [PMID 32296183]; TUBA1A (BioGRID) [PMID 36055981]; TUBA1B (BioGRID) [PMID 36055981]; TUBA1C (BioGRID) [PMID 36055981]; TUBA8 (BioGRID) [PMID 25416956]; TUBB (BioGRID) [PMID 36055981]; TUBB2A (BioGRID) [PMID 36055981].
KCTD9 interacts with TUBB2B (BioGRID) [PMID 36055981]; TUBB3 (BioGRID) [PMID 36055981]; TUBB4A (BioGRID) [PMID 36055981]; TUBB6 (BioGRID) [PMID 36055981]; UBA1 (BioGRID) [PMID 36055981]; UNKL (IntAct/BioGRID) [PMID 32296183]; USP21 (IntAct/BioGRID) [PMID 32296183]; USP54 (IntAct/BioGRID) [PMID 32296183]; VCL (BioGRID) [PMID 36055981]; VCP (BioGRID) [PMID 35562734, 36055981]; VDAC1 (BioGRID) [PMID 36055981]; VIM (BioGRID) [PMID 36055981]; WDR83 (IntAct/BioGRID) [PMID 32296183]; XPO1 (BioGRID) [PMID 36055981]; XRCC5 (BioGRID) [PMID 36055981]; XRCC6 (BioGRID) [PMID 36055981]; YWHAE (BioGRID) [PMID 36055981]; YWHAQ (BioGRID) [PMID 36055981]; YWHAZ (BioGRID) [PMID 36055981]; ZBTB25 (IntAct/BioGRID) [PMID 32296183]; ZBTB42 (IntAct/BioGRID) [PMID 32296183]; ZMAT2 (BioGRID) [PMID 33961781]; ZNF408 (IntAct/BioGRID) [PMID 32296183]; ZNF426 (IntAct/BioGRID) [PMID 32296183]; ZNF620 (IntAct/BioGRID) [PMID 32296183].
KCTD9 interacts with ZNF76 (IntAct/BioGRID) [PMID 32296183].